abnormal umbilical artery morphology
Mus musculus, Mouse Genome Informatics, Mammalian Phenotype annotations of single-gene genotypes

any structural anomaly of the paired arteries that bring unoxygenated blood back to the placenta from the dorsal aorta through the umbilical cord

Identifier: MP:0003230
Parent terms: is a abnormal artery development; is a abnormal umbilical cord blood vessel morphology
Child terms with annotated genes: umbilical artery stenosis (2)

Genes whose perturbation gives this phenotype (9):
- Kctd10 (potassium channel tetramerisation domain containing 10): Kctd10<tm1.2Zji>/Kctd10<tm1.2Zji> PMID:25401743
- Ramp2 (receptor (calcitonin) activity modifying protein 2): Ramp2<tm1.1Tash>/Ramp2<tm1.1Tash> PMID:18097473
- Tbx4 (T-box 4): Tbx4<tm1Pa>/Tbx4<tm1Pa> PMID:12736212; Tbx4<tm1.1Pa>/Tbx4<tm1.1Pa> PMID:12736212
- Dll4 (delta like canonical Notch ligand 4): Dll4<tm1Jrt>/Dll4<+> PMID:15466159
- Hoxa13 (homeobox A13): Hoxa13<tm1Mrc>/Hoxa13<tm1Mrc> PMID:11684655; Hoxa13<tm1.1Mrc>/Hoxa13<tm1.1Mrc> PMID:11684655
- Bmp5 (bone morphogenetic protein 5): Bmp5<se-Ca>/Bmp5<se-Ca> PMID:5692092
- Cdh5 (cadherin 5): Cdh5<tm1Hub>/Cdh5<tm1Hub> PMID:10207135
- Lx (luxate): Lx/Lx
- 1700067K01Rik (RIKEN cDNA 1700067K01 gene): 1700067K01Rik<tm2a(KOMP)Wtsi>/1700067K01Rik<tm2a(KOMP)Wtsi>

Further genes annotated to more specific terms (1):
Adm
